Organism: Homo sapiens
Source: Comparative Toxicogenomics Database

Marker or mechanism genes (4):
- APOD (apolipoprotein D): PMID 21688324
- GCH1 (GTP cyclohydrolase 1): PMID 17368676
- OPRL1 (opioid related nociceptin receptor 1): PMID 20950413
- SLC39A14 (solute carrier family 39 member 14): PMID 36152728

Therapeutic target genes (1):
- REL (REL proto-oncogene, NF-kB subunit): PMID 31481676

Disease: Hypokinesia
Identifier: MESH:D018476
